Set: MP:0004417 decreased cochlear nerve compound action potential
Species: Mus musculus
Database: Enrichr library MGI Mammalian Phenotype 2017
Set type: genes associated with a phenotype

Genes (11):
- Eps8l2 (EPS8-like 2)
- Slc26a5 (solute carrier family 26, member 5)
- Mir96 (microRNA 96)
- Grxcr1 (glutaredoxin, cysteine rich 1)
- Sox2 (SRY (sex determining region Y)-box 2)
- Nfkb1 (nuclear factor of kappa light polypeptide gene enhancer in B cells 1, p105)
- Tfap2a (transcription factor AP-2, alpha)
- Chd7 (chromodomain helicase DNA binding protein 7)
- Tecta (tectorin alpha)
- Emx2 (empty spiracles homeobox 2)
- Tectb (tectorin beta)
